Organism: Homo sapiens
Source: Harmonizome dataset COSMIC Cell Line Gene CNV Profiles
Set type: cell line
Association: gene-cell line associations by copy number variation of gene across cell lines
Measurement: copy number variation by microarray

High copy number (5):
NSFP1 LRRC37A2 LRRC37A NSF ARL17A

Low copy number (9):
- POTEH (POTE ankyrin domain family member H)
- PTEN (phosphatase and tensin homolog)
- TMEM64 (transmembrane protein 64)
- NECAB1 (N-terminal EF-hand calcium binding protein 1)
- DTNBP1 (dystrobrevin binding protein 1)
- JARID2 (jumonji and AT-rich interaction domain containing 2)
- ZNF595 (zinc finger protein 595)
- ZNF718 (zinc finger protein 718)
- SIGLEC14 (sialic acid binding Ig like lectin 14)

Gene list: NCI-H1650
